Phenotype: wing hair
Species: Drosophila melanogaster
Database: FlyBase phenotype annotations (phenotypic class, or the anatomical structure affected)
Description: The posteriorly oriented trichome of a cell of the wing blade. Each cell makes one of these trichomes at its posterior vertex.
Identifier: FBbt:00004340
Parent terms: is a trichome; part of wing
Child terms with annotated genes: trichome of the posterior wing margin (15)

Genes whose perturbation gives this phenotype (94):
- Akt (Akt kinase): Akt<1> (somatic clone) PMID:10962553
- Ankrd49 (Ankrd49): Ankrd49<4> (P-stage, somatic clone) PMID:32750048; Ankrd49<ΔD3.1> (P-stage, somatic clone) PMID:32750048
- app (approximated): app<e6> PMID:18804377
- arm (armadillo): arm<Ndel.vg.MQ> (ectopic) PMID:34779478
- Asx (Additional sex combs): Asx<xen-72-3> (somatic clone) PMID:19956620
- Ata: Ata<1>
- ATP6AP2 (ATPase H+ transporting accessory protein 2): ATP6AP2<Δ1> (pupal stage, somatic clone) PMID:23292348; ATP6AP2<Δ1> (somatic clone) PMID:23292348
- Bdbt (Bride of doubletime): Bdbt<Δ79.1> (P-stage, somatic clone) PMID:32750048
- ber (berrytail): ber<1>
- borr (borealin-related): borr<E133> (ectopic, somatic clone) PMID:16224046
- Bx (Beadex): Bx<hdp-a-rwg>
- Cdc42 (Cell division cycle 42): Cdc42<3> (somatic clone, increased number) PMID:19716703
- Cdk1 (Cyclin-dependent kinase 1): Cdk1<B47> (ectopic, somatic clone) PMID:11064425; Cdk1<B47> (somatic clone) PMID:11064425
- Cip4 (Cdc42-interacting protein 4): Cip4<Δ32> (increased number) PMID:19716703; Cip4<Δ32> (increased number) PMID:25413347
- ck (crinkled): ck<13> (ectopic) PMID:15579689; ck<13>; ck<07130> (increased number) PMID:11301004
- Cul3 (Cullin 3): Cul3<gft2> (somatic clone) PMID:15511641; Cul3<06430> (somatic clone) PMID:15511641
- CycE (Cyclin E): CycE<JP> PMID:12093739
- dachs (dachs): dachs<GC13> PMID:16735478; dachs<1> PMID:18804377
- dco (discs overgrown): dco<j3B9> (cell non-autonomous, somatic clone) PMID:16824922
- Ddc (Dopa decarboxylase): Ddc<unspecified> PMID:15998724
- dgo (diego): dgo<308> PMID:11703927; dgo<380> PMID:25218921; dgo<269> PMID:11703927; 2 more
- Dhod (Dihydroorotate dehydrogenase): Dhod<13> PMID:2852138
- Dipr (Distal into proximal): Dipr<1> PMID:6801435
- Dis3l2 (Dis3 like 3'-5' exoribonuclease 2): Dis3l2<12> (increased number) PMID:33370287
- Dlish (Dachs ligand with SH3s): Dlish<c> PMID:27746048; Dlish<4506> PMID:27692068; Dlish<04> PMID:27692068
- Dora (Dorado): Dora<A> (P-stage, absent, cell autonomous, somatic clone) PMID:35940847; Dora<B> (absent, adult stage, somatic clone) PMID:35940847; Dora<A> (absent, adult stage, somatic clone) PMID:35940847
- ds (dachsous): ds<UAO71> PMID:9449678; ds<1> PMID:9449678; ds<1> PMID:26497083; 2 more
- dsh (dishevelled): dsh<1> PMID:8408199; dsh<EGFP.N> PMID:27926869; dsh<PDZfs> PMID:35542970; 16 more
- ed (echinoid): ed<1X5> (somatic clone, increased number) PMID:15809032
- f (forked): f<36a> PMID:15917291
- fj (four-jointed): fj<d1> (cell autonomous, somatic clone) PMID:11112323; fj<d1> PMID:11112323; fj<d1> (cell non-autonomous, somatic clone) PMID:11112323
- flr (flare): flr<5> (somatic clone) PMID:17565945; flr<4> (somatic clone) PMID:17565945; flr<6> (somatic clone) PMID:17565945
- frtz (fritz): frtz<33> (cold sensitive) PMID:15654087; frtz<33> (cell autonomous, somatic clone, increased number) PMID:15654087; frtz<3> (increased number, heat sensitive) PMID:15654087; 6 more
- fry (furry): fry<1> (adult stage, increased number, somatic clone - tissue specific) PMID:38479391; fry<F2746S.PE> (adult stage, increased number, somatic clone - tissue specific) PMID:38479391; fry<F2746S.RMCE> (adult stage, increased number, somatic clone - tissue specific) PMID:38479391; 3 more
- ft (fat): ft<k07918> PMID:22399682; ft<8> (P-stage, somatic clone) PMID:12540853
- fw (furrowed): fw<42> PMID:23973164
- fy (fuzzy): fy<2> PMID:11973308; fy<2> PMID:8408199
- fz (frizzled): fz<21> (somatic clone) PMID:15654087; fz<25> (somatic clone) PMID:12479810; fz<23> (somatic clone) PMID:18804440; 30 more
- Galphao (G protein alpha subunit o): Gαo<007> (somatic clone, increased number) PMID:15652486; Gαo<0611> (somatic clone, increased number) PMID:15652486
- gish (gilgamesh): gish<e01759> (somatic clone, increased number) PMID:22391037
- Gli (Gliotactin): Gli<dv5> PMID:15501220
- grh (grainy head): grh<IM> (somatic clone, increased number) PMID:14706698; grh<IM> (cell non-autonomous, somatic clone) PMID:14706698; grh<IM> (cell non-autonomous, somatic clone, increased number) PMID:14706698; 2 more
- Gug (Grunge): Gug<unspecified> (cell non-autonomous, somatic clone) PMID:11792320
- Hr3 (Hormone receptor 3): Hr3<hs.PL> (heat sensitive) PMID:15998724
- hry (hairy): hry<1> PMID:8491195
- in (inturned): in<1> PMID:8408199; in<IH56> (cell autonomous, somatic clone) PMID:11973308; in<unspecified> PMID:18723886; 9 more
- jbug (jitterbug): jbug<133> PMID:34173831; jbug<20> PMID:34173831
- jumu (jumeau): jumu<D631> PMID:10940625
- kkv (krotzkopf verkehrt): kkv<unspecified> (somatic clone) PMID:15998724
- kmr (kramer): kmr<2> PMID:31091453; kmr<1> PMID:31091453
- knk (knickkopf): knk<unspecified> (somatic clone) PMID:15998724
- l(2)28Aa (lethal (2) 28Aa): l(2)28Aa<2> PMID:2108904; l(2)28Aa<1> PMID:2108904
- l(3)Me10 (lethal (3) Me10): l(3)Me10<1> (somatic clone) PMID:15110045
- lqfR (liquid facets-Related): lqfR<03685> PMID:19376106
- mats (mob as tumor suppressor): mats<e03077> (somatic clone) PMID:15975907; mats<e03077> (somatic clone, increased number) PMID:15975907
- Mbs (Myosin binding subunit): Mbs<T666> (somatic clone) PMID:15075368
- Mnt (Mnt): Mnt<2> PMID:16055719; Mnt<1> PMID:16055719
- mo (micro-oculus): mo<1>
- msn (misshapen): msn<unspecified> (precursor, somatic clone) PMID:10469646; msn<unspecified> (somatic clone) PMID:10469646
- mwh (multiple wing hairs): mwh<6> (increased number, heat sensitive) PMID:18723886; mwh<6> (increased number, heat sensitive) PMID:19576201; mwh<1> (cell autonomous, somatic clone) PMID:11973308; 16 more
- Myb (Myb oncogene-like): Myb<2> PMID:11807028; Myb<1> PMID:9512517; Myb<1> PMID:11807028; 4 more
- Nab2 (Nuclear polyadenosine RNA-binding 2): Nab2<ex3> PMID:32817074
- not (non-stop): not<1> (somatic clone) PMID:15998724
- osa (osa): osa<308> (cell autonomous, ectopic, somatic clone) PMID:19306864
- Parp1 (Poly-(ADP-ribose) polymerase 1): Parp1<hs.PU> (heat sensitive) PMID:11744702
- PDZ-GEF (PDZ domain-containing guanine nucleotide exchange factor): PDZ-GEF<k13720> (somatic clone - Minute background) PMID:17846121
- Pgcl (Pepsinogen C-like): Pgcl<1> (somatic clone) PMID:24403181
- pk (prickle): pk<pk-sple-7> PMID:8224812; pk<1> (somatic clone) PMID:10485852; pk<pk-sple-8> PMID:8224812; 16 more
- ply: ply<1>
- Pten (Phosphatase and tensin homolog): Pten<1> (ectopic, somatic clone) PMID:10617573; Pten<3> (ectopic, somatic clone) PMID:10617573
- Rab23 (Rab23): Rab23<T69A> (cell autonomous, pupal stage, somatic clone) PMID:20124028; Rab23<T69A> PMID:20124028; Rab23<5-SZ-3123> PMID:25942626; 1 more
- Rbsn-5 (Rabenosyn-5): Rbsn-5<34> (somatic clone) PMID:20534670; Rbsn-5<220> (somatic clone) PMID:20534670
- Rho1 (Rho1): Rho1<unspecified> (somatic clone, increased number) PMID:19576201; Rho1<72BH> (somatic clone) PMID:9153394
- Rok (Rho kinase): Rok<2> (somatic clone, increased number) PMID:17409077; Rok<2> (cell autonomous, somatic clone, increased number) PMID:11301004
- scrib (scribble): scrib<5> (somatic clone) PMID:19563796
- sgg (shaggy): sgg<3m1> (maternal effect, somatic clone) PMID:2570722; sgg<1> (maternal effect, somatic clone) PMID:2570722
- sha (shavenoid): sha<VB13> (heat sensitive) PMID:12070612; sha<VB13> PMID:9725839; sha<VAI51> (somatic clone) PMID:16322503; 1 more
- SMC3 (Structural maintenance of chromosomes 3): SMC3<1> (somatic clone) PMID:22563761
- sn (singed): sn<3> PMID:15917291
- spen (split ends): spen<poc361> (somatic clone) PMID:15596016; spen<poc231> (somatic clone) PMID:15596016
- Splotched (Splotched): Splotched<1>
- ssh (slingshot): ssh<51> PMID:11832213; ssh<1-11> (somatic clone) PMID:17565945; ssh<1-11> (somatic clone) PMID:11832213
- stan (starry night): stan<3> (precursor) PMID:10556066; stan<VC31> (increased number) PMID:17409077; stan<E59> (somatic clone) PMID:10490098; 8 more
- strb: strb<unspecified> PMID:11973308
- thv (thick vein): thv<1>
- trc (tricornered): trc<1> (somatic clone) PMID:11973308; trc<S066917a> (P-stage, cell autonomous, somatic clone, increased number) PMID:11102376; trc<S066917a> (increased number) PMID:15591127; 3 more
- tsl (torso-like): tsl<Δ> PMID:23959885
- tsr (twinstar): tsr<N121> (somatic clone) PMID:17565945
- Ubx (Ultrabithorax): Ubx<hs.PG> (somatic clone, heat sensitive) PMID:10654604; Ubx<lac1-GAL4> (ectopic) PMID:16414040
- ultA (ultrahair A): ultA<1> (ectopic, somatic clone) PMID:11064425; ultA<1> (somatic clone) PMID:11064425; ultA<1> PMID:11973308
- Vang (Van Gogh): Vang<A3> (somatic clone) PMID:18804440; Vang<stbm-6> (cell non-autonomous, pupal stage, somatic clone) PMID:17045581; Vang<Tbs42> PMID:14706698; 2 more
- Vps35 (Vacuolar protein sorting 35): Vps35<MH20> (pupal stage, somatic clone) PMID:30661800
- wts (warts): wts<3-17> (somatic clone) PMID:15975907
- y (yellow): y<IR6> PMID:2550769; y<IR4> PMID:2550903; y<IR5> PMID:2550769; 2 more

Further genes annotated to more specific terms (12):
en, da, N, En(en)eg-1, Pfas, sax, sbb, tws, ci, sens, Delta, Gart
